# Microtia, Hearing Impairment, and Cleft Palate

Organism: Homo sapiens
Source: Rat Genome Database disease ontology annotations
Evidence codes: EXP inferred from experiment; IAGP association of genotype and phenotype

Genes annotated directly (1):
- HOXA2 (homeobox A2): EXP from CTD PMID:24239177; IAGP from ClinVar; IAGP from OMIM; 1 more

Identifier: DOID:9003920
Synonyms: BILATERAL MICROTIA-DEAFNESS-CLEFT PALATE SYNDROME; HOXA2-RELATED DISORDER
Parent terms: is a cleft palate; is a Congenital Microtia; is a Hearing Loss
